Organism: Rattus norvegicus
Source: Gene Ontology annotations
Aspect: biological process
Evidence codes: IEA electronic annotation

Genes annotated directly (2):
- Bhmt (betaine-homocysteine S-methyltransferase): involved in, IEA
- Dmgdh (dimethylglycine dehydrogenase): involved in, IEA

Further genes annotated to more specific terms (1):
Acadl

GO term: amino-acid betaine catabolic process
The chemical reactions and pathways resulting in the breakdown of any betaine, the N-trimethyl derivative of an amino acid.
Identifier: GO:0006579
Synonyms: betaine breakdown; betaine catabolic process; betaine catabolism; betaine degradation
Parent terms: is a amino-acid betaine metabolic process; is a modified amino acid catabolic process
Child terms with annotated genes: carnitine catabolic process (1)
